# Akinesia

Organism: Homo sapiens
Source: Enrichr library DisGeNET
Set type: genes associated with a disease
Resource: https://www.disgenet.org

Genes (22):
RAPSN, VPS13C, MUSK, CHRNG, TMEM240, CHRNA1, PANK2, PITX3, DOK7, MYOD1, MAPT, ATP13A2, GDNF, DNM2, GBE1, SYNJ1, CNTN1, SPG11, CHRND, GBA1, ERBB3, DNAJC6
